Organism: Caenorhabditis elegans
Source: Gene Ontology annotations
Aspect: molecular function
Evidence codes: IEA electronic annotation

Genes annotated directly (3):
- ppk-1 (PIPK domain-containing protein): enables, IEA
- ppk-2 (1-phosphatidylinositol-5-phosphate 4-kinase): enables, IEA
- ppk-3 (1-phosphatidylinositol-3-phosphate 5-kinase): enables, IEA

Further genes annotated to more specific terms (8):
- age-1
- atl-1
- C56A3.8
- pifk-1A
- pifk-1B
- piki-1
- vps-34
- ZC8.6

GO term: phosphatidylinositol kinase activity
Catalysis of the reaction: ATP + a phosphatidylinositol = ADP + a phosphatidylinositol phosphate.
Identifier: GO:0052742
Synonyms: 1-phosphatidylinositol kinase activity
Parent terms: is a lipid kinase activity; is a phosphotransferase activity, alcohol group as acceptor
Child terms with annotated genes: 1-phosphatidylinositol-3-phosphate 5-kinase activity (1); 1-phosphatidylinositol 4-kinase activity (4); 1-phosphatidylinositol-3-kinase activity (4); 1-phosphatidylinositol-4-phosphate 5-kinase activity (1); 1-phosphatidylinositol-4-phosphate 3-kinase activity (2); 1-phosphatidylinositol-5-kinase activity (1)
